protein serine/threonine kinase activator activity
Homo sapiens, Harmonizome dataset GO Molecular Function Annotations

Increases the activity of a protein serine/threonine kinase. (Gene Ontology, GO_0043539)

Link: http://amigo.geneontology.org/amigo/term/GO:0043539
Set type: molecular function
Association: gene-molecular function associations from curated gene annotations
Measurement: association by literature curation

Genes (14):
SPRY2, MAP2K1, CDK5R2, MAP2K2, STRADA, STK3, CDK5R1, ALS2, LTF, IQGAP1, IGF2, CAB39, PARP16, STK4
